Gene list: rrm2b
Species: Homo sapiens
Database: Harmonizome dataset GeneRIF Biological Term Annotations
Description: ribonucleotide reductase M2 B (TP53 inducible). This gene encodes the small subunit of a p53-inducible ribonucleotide reductase. This heterotetrameric enzyme catalyzes the conversion of ribonucleoside diphosphates to deoxyribonucleoside diphosphates. The product of this reaction is necessary for DNA synthesis. Mutations in this gene have been associated with autosomal recessive mitochondrial DNA depletion syndrome, autosomal dominant progressive external ophthalmoplegia-5, and mitochondrial neurogastrointestinal encephalopathy. Alternatively spliced transcript variants have been described.[provided by RefSeq, Feb 2010] (NCBI Entrez Gene Database, 50484)
Set type: biological term
Association: gene-biological term associations from literature-supported statements describing functions of genes
Measurement: association by literature curation

Genes (2):
- RRM1 (ribonucleotide reductase catalytic subunit M1)
- RRM2B (ribonucleotide reductase regulatory TP53 inducible subunit M2B)
